Organism: Homo sapiens
Source: miEAA, miRTarBase mature

microRNAs (43):
- hsa-miR-4638-5p
- hsa-miR-3662
- hsa-miR-412-3p
- hsa-miR-1253
- hsa-miR-4287
- hsa-miR-4667-3p
- hsa-miR-6867-3p
- hsa-miR-4719
- hsa-miR-522-3p
- hsa-miR-4639-3p
- hsa-miR-7113-3p
- hsa-miR-4284
- hsa-miR-4469
- hsa-miR-580-3p
- hsa-miR-5001-3p
- hsa-miR-4641
- hsa-miR-6890-3p
- hsa-miR-371b-3p
- hsa-miR-6794-3p
- hsa-miR-8055
- hsa-miR-6869-5p
- hsa-miR-6770-5p
- hsa-miR-5581-5p
- hsa-miR-6730-5p
- hsa-miR-1307-3p
- hsa-miR-4297
- hsa-miR-6754-3p
- hsa-miR-8081
- hsa-miR-1304-3p
- hsa-miR-4705
- hsa-miR-1470
- hsa-miR-4716-5p
- hsa-miR-211-5p
- hsa-miR-5587-5p
- hsa-miR-4772-3p
- hsa-miR-204-5p
- hsa-miR-6837-3p
- hsa-miR-224-3p
- hsa-miR-6741-3p
- hsa-miR-1911-5p
- hsa-miR-6802-3p
- hsa-miR-34b-3p
- hsa-miR-4685-3p

microRNA set: SRARP
